Organism: Homo sapiens
Source: MSigDB 2026.2.Hs, BioCarta pathways

Members (29):
- SPTAN1 (spectrin alpha, non-erythrocytic 1)
- CASP10 (caspase 10)
- GAS2 (growth arrest specific 2)
- TNFSF10 (TNF superfamily member 10)
- CASP9 (caspase 9)
- CASP7 (caspase 7)
- DFFA (DNA fragmentation factor subunit alpha)
- NFKBIA (NFKB inhibitor alpha)
- CASP8 (caspase 8)
- BCL2 (BCL2 apoptosis regulator)
- TNFRSF25 (TNF receptor superfamily member 25)
- TRADD (TNFRSF1A associated via death domain)
- CFLAR (CASP8 and FADD like apoptosis regulator)
- MAP3K14 (mitogen-activated protein kinase kinase kinase 14)
- BID (BH3 interacting domain death agonist)
- FADD (Fas associated via death domain)
- DFFB (DNA fragmentation factor subunit beta)
- LMNA (lamin A/C)
- APAF1 (apoptotic peptidase activating factor 1)
- XIAP (X-linked inhibitor of apoptosis)
- RIPK1 (receptor interacting serine/threonine kinase 1)
- BIRC2 (baculoviral IAP repeat containing 2)
- CASP3 (caspase 3)
- CHUK (component of inhibitor of nuclear factor kappa B kinase complex)
- NFKB1 (nuclear factor kappa B subunit 1)
- RELA (RELA proto-oncogene, NF-kB subunit)
- BIRC3 (baculoviral IAP repeat containing 3)
- CASP6 (caspase 6)
- TRAF2 (TNF receptor associated factor 2)

Gene set: BIOCARTA_DEATH_PATHWAY
Induction of apoptosis through DR3 and DR4/5 Death Receptors. Apoptosis is specifically induced via signaling through a family of receptors known collectively as 'death receptors' including Fas, TNFR, DR3, -4 and -5. Death receptor ligands characteristically initiate signaling via receptor oligomerization, recruitment of specialized adaptor proteins and activation of caspase cascades. Apo3L recruits initiator caspase 8 via the adapter protein FADD. Caspase 8 then oligomerizes and is activated via autocatalysis. Activated caspase 8 stimulates apoptosis via two parallel cascades: it directly cleaves and activates caspase-3, and it cleaves Bid (a Bcl-2 family protein). Truncated Bid (tBid) translocates to mitochondria, inducing cytochrome C release, which sequentially activates caspases 9 and 3. DR-3L can deliver pro- or anti-apoptotic signals. DR-3 promote apoptosis via the adaptor proteins TRADD/FADD and the activation of caspase 8. Alternatively, apoptosis inhibited via an adaptor protein complex including RIP which activates NF-kB and induces survival genes including IAP. Induction of apoptosis via Apo2L requires caspase activity, but the adaptor requirement is unclear.
